Organism: Mus musculus
Source: miEAA, miRTarBase mature

microRNAs (8):
- mmu-miR-466d-5p
- mmu-miR-466i-5p
- mmu-miR-466k
- mmu-miR-466l-5p
- mmu-miR-466n-5p
- mmu-miR-592-5p
- mmu-miR-669n
- mmu-miR-758-3p

microRNA set: Creg2
